Phenotype: increased heart weight
Species: Rattus norvegicus
Database: Rat Genome Database, Mammalian Phenotype annotations
Description: greater than average weight of the heart compared to controls
Identifier: MP:0002833
Parent terms: is a enlarged heart; is a abnormal heart weight

Genes whose perturbation gives this phenotype (8):
- Dmd (dystrophin): PMID:25005781
- Hsd11b2 (hydroxysteroid 11-beta dehydrogenase 2): PMID:26077568
- Krtcap3 (keratinocyte associated protein 3): PMID:36212147
- Lamp2 (lysosome associated membrane protein 2): PMID:29720683
- Mc4r (melanocortin 4 receptor): PMID:24400148
- Mthfr (methylenetetrahydrofolate reductase): PMID:24006081
- Nppa (natriuretic peptide A): PMID:24006081
- Tph2 (tryptophan hydroxylase 2): PMID:32909922
